# congenital disorder of glycosylation Ip

Organism: Rattus norvegicus
Source: Alliance of Genome Resources disease annotations
Evidence codes: IEA electronic annotation

A congenital disorder of glycosylation I that is characterized by facial dysmorphism (microcephaly, high forehead, low posterior hairline, strabismus), hypotonia, failure to thrive, intractable seizures, developmental delay, persistent vomiting and gastric bleeding and has material basis in homozygous or compound heterozygous mutation in the ALG11 gene on chromosome 13q14.

Associated genes (1):
- Alg11 (ALG11, alpha-1,2-mannosyltransferase): implicated via orthology, IEA based on ALG11 (Hsa)

Identifier: DOID:0080567
Synonyms: ALG11-congenital disorder of glycosylation; CDG1P; congenital disorder of glycosylation 1p; congenital disorder of glycosylation, type 1P; congenital disorder of glycosylation, type Ip
Parent terms: is a congenital disorder of glycosylation type I; is a autosomal recessive disease
